Set: esophagus
Species: Homo sapiens
Database: Enrichr library Tissue Protein Expression from ProteomicsDB
Set type: proteins with high abundance in a cell line or tissue by mass spectrometry
Resource: https://www.proteomicsdb.org/

Genes (301):
ABCA12, ABHD4, ABTB3, ADAMTS19, ADCY3, AKAP17A, ALOX15B, ALS2CL, ANKAR, ANKRD62, ANLN, AP5S1, ARHGAP27, ARHGEF5, ARSH, ART4, ASPG, ATF7, ATXN3L, BARD1, BICDL2, BNIPL, BRCA1, BRD10, C6orf132,
CAPNS2, CARD8, CARTPT, CCDC146, CCL21, CCPG1, CD207, CD300LB, CDC42BPG, CDH3, CDH6, CDH8, CDK13, CELSR2, CEP20, CEP57L1, CERS3, CFAP47, CHSY3, CKS1B, CLCA2, CMIP, CNFN, CNKSR3, CNTNAP4,
COL2A1, COL4A3, COXFA4L2, CREBBP, CRYBB1, CRYBB2, CRYBG2, CSNK1D, CSPG5, CXCL10, CXCL13, CYP4V2, DDX20, DENND4A, DESI2, DGKI, DGKQ, DHRS4L1, DNAAF9, DNAH3, DRC9, DUOX1, DUSP22, EFHB, EMC9,
ENDOU, EPHA1, ESRP2, ETV3, EXPH5, F8, FAIM, FAM241B, FAT2, FBF1, FBH1, FGFBP1, FHIP1A, FITM2, FKBP14, FNDC7, FRMPD2, GAL3ST2, GARNL3, GEN1, GIMAP2, GINS1, GINS2, GIPC3, GLOD5,
GNA15, GNB1L, GON4L, GRIP1, GRK7, GSDMC, HCN3, HEATR6, HESX1, HMG20B, HOXA13, HPCAL4, ICAM5, IL36A, INHBA, JAK2, JSRP1, KANK1, KATNAL1, KCNB2, KCNIP1, KCNS1, KCTD15, KIF15, KIF21B,
KIF25-AS1, KLC3, KLK13, KLK7, KLK8, KLRG2, KRT6C, KRT76, LINC00479, LINC02907, LMTK1, LPIN3, LRMDA, LRRC31, LRRIQ3, MAFF, MAP3K6, MAP3K8, MAPK11, MAST4, MCL1, MEA1, MED27, MIA, MID1IP1,
MLH3, MNS1, MNT, MORC3, MPP7, MPZL2, MTG1, MTRR, MYPN, N4BP1, NDE1, NDST1, NEK8, NEU3, NFE2L2, NFIL3, NFX1, NINL, NPY, NSMCE1, NSUN3, NT5C1A, ODF2, OLFML2A, OTOP1,
P4HA3, PADI1, PARP8, PCDH7, PCDHA9, PCP4L1, PCSK5, PDK4, PEX13, PHLDA1, PHLDA2, PIK3R2, PIM1, PKIA, PLAT, PLEKHH2, PLP1, PMS1, PNMA1, POGLUT2, POLA2, POLE4, POLK, PROK2, PRSS22,
PRSS27, PSCA, PSD2, PTAR1, PTPN5, PYROXD1, RAB38, RABEPK, RAD52, RAPGEFL1, RARRES1, RASL12, RBM46, RCBTB1, RCBTB2, RDH12, REXO1, RHCG, RMND5B, RND3, RNF141, S100A7P3, SACK1A, SACK1D, SACK1G,
SACK1H, SASH1, SDCBP2, SDCCAG8, SEC14L6, SEC16B, SEPTIN14, SFSWAP, SGO1, SH3BP2, SHANK1, SLC39A9, SLC6A15, SMARCAL1, SMC6, SNAI1, SORCS2, SOWAHC, SPINK5, SPRR2A, SPRR2F, SYNGR3, TBPL1, TEAD1, TGIF2LX,
THAP12, THAP9, THSD4, TMC8, TMEM160, TMEM184B, TMEM40, TMPRSS11B, TMPRSS11D, TOGARAM1, TOMM40L, TP63, TPRG1, TRIM65, TRPM5, TSPAN31, TTC22, TTC9, TXNL4B, UBAC2, UBE3B, UBTD1, UBXN2A, UFSP1, UGT1A10,
UPK3BL1, URI1, USP38, USP42, USP53, USP9Y, VN1R17P, VSIG10L, WDFY2, WDR45, WDR47, WEE1, WIPF2, WNK2, YAE1, ZBTB25, ZC3H12B, ZDHHC5, ZFHX3, ZFYVE27, ZNF277, ZNF365, ZNF497, ZNF541, ZNF555,
ZNF816
